Organism: Rattus norvegicus
Source: Alliance of Genome Resources disease annotations
Evidence codes: IEA electronic annotation; IEP expression pattern; IMP mutant phenotype

Associated genes (5):
- Abat (4-aminobutyrate aminotransferase): implicated, IMP PMID:24321005
- Cfl1 (cofilin 1): marker, IEP PMID:24994451
- Guf1 (GTP binding elongation factor GUF1): implicated via orthology, IEA based on GUF1 (Sce)
- Mc2r (melanocortin 2 receptor): implicated via orthology, IEA based on MC2R (Hsa)
- Stxbp1 (syntaxin binding protein 1): implicated via orthology, IEA based on STXBP1 (Hsa)

Further genes annotated to more specific terms (4):
Znhit3, Igf1, Fzd4, Ndp

Disease: West syndrome
An infancy electroclinical syndrome that is characterized by infantile spasms, hypsarrhythmia on electroencephalogram and intellectual disability.
Identifier: DOID:0050562
Synonyms: Cryptogenic Infantile Spasm; cryptogenic infantile spasms; Cryptogenic West Syndrome; Hypsarrhythmia; hypsarrhythmias; Infantile Spasm
Parent terms: is a infancy electroclinical syndrome; is a generalized epilepsy
Child terms with annotated genes: Norrie disease (2); PEHO syndrome (2)
